MAPK1 human kinase ARCHS4 coexpression
Homo sapiens, Enrichr library ARCHS4 Kinases Coexp

Set type: genes whose expression correlates most with the named gene across public RNA-seq samples
Resource: http://amp.pharm.mssm.edu/archs4

Genes (299):
AARS1, ABCA2, ABCB10P4, ABL1, AC104131.1, ACIN1, ADAM22, ADAMTS14, ADAMTSL4, ADD1, ADIPOR2, AHCTF1, AHCYL1, AK5, AKAP11, ALDH1A2, ANKRD52, AP2B1, ARF3, ARHGEF11, ARHGEF12, ARHGEF2, ARHGEF25, ARPP19, ASXL1,
ATP11B, ATP1A1, ATP2A2, ATP2B2, ATP9A, ATXN2L, ATXN7L3, BAG6, BCL2L2, BLTP1, BLTP2, BMP2K, C6orf89, CAB39, CABIN1, CALM3, CAMK2A, CAMKK2, CAMTA2, CCNY, CDC45, CDC50A, CHN1, CHST15, CIT,
CIZ1, CLSTN1, CLSTN3, CLTC, CMTR1, CNOT1, CNTNAP1, CPED1, CPLX2, CRKL, CT45A10, CT55, CTCFL, CTDSP2, DDX17, DENND5A, DGCR2, DGKZ, DHX38, DIAPH1, DIP2B, DLG4, DNAJB2, DNAJC5, DNAJC6,
DNM1, DNM2, DYNC1H1, EEF2, EFR3A, EIF2AK1, ERBIN, ESYT2, FAIM2, FAM168A, FAM168B, FAM178B, FAM199X, FAM20B, FOXO4, GABBR1, GAGE1, GAGE2A, GANAB, GAS7, GCN1, GIT1, GLUL, GLYR1, GNB1,
GRIN1, GS1-600G8.4, GTPBP2, HBE1, HCN2, HERC1, HIRA, HIVEP2, HK1, HNRNPL, HNRNPUL2, HOXB9, HPCAL4, HTT, ICAM5, IDS, IGF2R, ILRUN, INPP4A, IPO7, IQGAP1, IQSEC1, IQSEC2, ISY1-RAB43, JAK1,
KCNA1, KCNA2, KCNC3, KCNH2, KCNJ9, KCNS1, KCTD2, KDM3B, KDM5C, KIAA0513, KLF13, LASP1, LDB1, LYNX1, MADD, MAGEA3, MAGEB1, MAN2A2, MAP1A, MAP2K1, MAPK8IP3, MARF1, MED15, MEIOB, MFN2,
MGAT5, MICAL2, MINK1, MPP1, MPRIP, MSN, MTOR, MTPN, MTSS2, MTURN, MYO5A, NACC2, NCDN, NCKAP1, NCOA4, NCS1, NGEF, NMT1, NOP9, NR1D2, NR2C2, NRGN, NUFIP2, NUP153, NUP205,
NUP214, OGFRL1, OR51B4, OR51B5, PACSIN1, PBX2, PCDHGC5, PHF19, PHYHIP, PI4KA, PIM1, PIP4K2B, PIP5K1C, PKLR, PKP4, PLEKHM2, POM121, PPIL2, PPM1F, PPP1R9B, PPP2R2C, PPP3R1, PPP6R1, PRAME, PRKACA,
PRKCB, PRPF19, PRPF8, PRRC2A, PSD3, PTP4A2, PTPN11, PTPRJ, RAB5B, RAD23B, RALGAPB, RAP1GAP, RASSF2, RHAG, RHOXF2, RNF169, RPL23AP42, RPL23AP47, SAGE1, SBF1, SEC24C, SENP3, SEPTIN5, SEPTIN8, SH3BP5L,
SIK3, SIRPA, SKI, SLC12A5, SLC17A7, SLC1A2, SLC25A23, SLC6A17, SLC6A6, SLC6A7, SLC6A8, SMAP2, SMCHD1, SNAP25, SND1, SNPH, SORL1, SORT1, SPTAN1, SPTBN1, SPTBN4, SREBF2, SRRM2, SSX1, SSX2,
SSX2B, STAT5A, STAT5B, STK40, STRN, STXBP5, SUPT6H, SV2B, SYN1, SYN2, SYNJ1, TAOK2, TBC1D14, TEF, TGOLN2, THRA, TLE5, TLN1, TLR1, TMEM164, TOMM20, TOP3B, TPPP, TRANK1, TRAPPC10,
TRIP12, TSPYL6, UBAC1, UBP1, UBQLN1, UBR4, UHMK1, UPF1, USP19, VARS1, VPS13D, VWDE, WDFY3, WDR26, WDTC1, WNK1, XKR3, XPO6, XPO7, YWHAG, YWHAH, ZC3H7B, ZDHHC7, ZFP91
